Organism: Mus musculus
Source: PanglaoDB
Organ: Immune system
Germ layer: mesoderm

Canonical markers (2):
- S100a4 (S100 calcium binding protein A4)
- S100a9 (S100 calcium binding protein A9 (calgranulin B))

Other markers (10):
Cxcr1 Ccr2 S100a8 Adgre1 Icam1 Ly6g Cd80 Cd33 Fut4 Itgam

Cell type: Myeloid-derived suppressor cells
